Organism: Xenopus tropicalis
Source: Alliance of Genome Resources disease annotations
Evidence codes: IEA electronic annotation

Associated genes (142):
- idh1 (isocitrate dehydrogenase 1 (NADP+)): implicated via orthology, IEA based on IDH1 (Hsa)
- cbl (Cbl proto-oncogene, E3 ubiquitin protein ligase): implicated via orthology, IEA based on CBL (Hsa)
- sf3b1 (splicing factor 3b subunit 1): implicated via orthology, IEA based on HSH155 (Sce)
- gstt1 (glutathione S-transferase theta 1): implicated via orthology, IEA based on GSTT1 (Hsa)
- crebbp (CREB binding protein): implicated via orthology, IEA based on CREBBP (Hsa), Crebbp (Mmu)
- srsf4 (serine/arginine-rich splicing factor 4): marker via orthology, IEA based on SRSF4 (Hsa)
- tcn2 (transcobalamin 2): marker via orthology, IEA based on TCN2 (Hsa)
- cdh3 (cadherin 3): implicated via orthology, IEA based on CDH1 (Hsa)
- abcg2 (ATP binding cassette subfamily G member 2 (Junior blood group)): marker via orthology, IEA based on ABCG2 (Hsa)
- kras (KRAS proto-oncogene, GTPase): implicated via orthology, IEA based on KRAS (Hsa), Kras (Mmu)
- ccnd1 (cyclin D1): marker via orthology, IEA based on CCND1 (Hsa)
- zfp91 (ZFP91 zinc finger protein): implicated via orthology, IEA based on Zfp91 (Rno)
- spi1 (Spi-1 proto-oncogene): implicated via orthology, IEA based on Spi1 (Mmu)
- socs1 (suppressor of cytokine signaling 1): implicated via orthology, IEA based on SOCS1 (Hsa)
- tyms (thymidylate synthetase): implicated via orthology, IEA based on TYMS (Hsa)
- LOC116407927 (deoxynucleoside triphosphate triphosphohydrolase SAMHD1-like): implicated via orthology, IEA based on SAMHD1 (Hsa)
- etv6 (ETS variant transcription factor 6): implicated via orthology, IEA based on ETV6 (Hsa)
- LOC100495359 (cytochrome P450 2D15): implicated via orthology, IEA based on CYP2D6 (Hsa)
- LOC100494106 (cytochrome P450 2D20): implicated via orthology, IEA based on CYP2D6 (Hsa)
- cebpa (CCAAT enhancer binding protein alpha): implicated via orthology, IEA based on CEBPA (Hsa), Cebpa (Mmu)
- sall4 (spalt-like transcription factor 4): implicated via orthology, IEA based on SALL4 (Hsa)
- bmi1 (BMI1 proto-oncogene, polycomb ring finger): implicated via orthology, IEA based on BMI1 (Hsa)
- LOC100495518 (cytochrome P450 2D17): implicated via orthology, IEA based on CYP2D6 (Hsa)
- dnmt1 (DNA methyltransferase 1): marker via orthology, IEA based on DNMT1 (Hsa)
- chic2 (cysteine rich hydrophobic domain 2): implicated via orthology, IEA based on CHIC2 (Hsa)
- LOC100497957 (coagulation factor XIII B chain): implicated via orthology, IEA based on CFHR1 (Hsa)
- asxl1 (ASXL transcriptional regulator 1): implicated via orthology, IEA based on Asxl1 (Mmu); IEA based on ASXL1 (Hsa)
- bcl2 (B-cell CLL/lymphoma 2): implicated via orthology, IEA based on BCL2 (Hsa)
- zrsr2 (zinc finger (CCCH type), RNA binding motif and serine/arginine rich 2): implicated via orthology, IEA based on ZRSR2 (Hsa)
- arid4a (AT-rich interaction domain 4A): implicated via orthology, IEA based on Arid4a (Mmu)
- samhd1 (SAM domain and HD domain 1): implicated via orthology, IEA based on SAMHD1 (Hsa)
- gsr (glutathione reductase): marker via orthology, IEA based on GSR (Hsa)
- cyp2a6.7 (cytochrome P450 family 2 subfamily A member 6 gene 7): implicated via orthology, IEA based on CYP2B6 (Hsa)
- cyp2a6.6 (cytochrome P450 family 2 subfamily A member 6 gene 6): implicated via orthology, IEA based on CYP2B6 (Hsa)
- cyp2a6.9 (cytochrome P450 family 2 subfamily A member 6 gene 9): implicated via orthology, IEA based on CYP2B6 (Hsa)
- phf6 (PHD finger protein 6): implicated via orthology, IEA based on PHF6 (Hsa)
- kit (KIT proto-oncogene receptor tyrosine kinase): implicated via orthology, IEA based on KIT (Hsa)
- cyp2a6.8 (cytochrome P450 family 2 subfamily A member 6 gene 8): implicated via orthology, IEA based on CYP2B6 (Hsa)
- nup98 (nucleoporin 98): implicated via orthology, IEA based on NUP145 (Sce)
- fermt3 (FERM domain containing kindlin 3): marker via orthology, IEA based on FERMT3 (Hsa)
- prpf8 (pre-mRNA processing factor 8): implicated via orthology, IEA based on PRP8 (Sce)
- gata1 (GATA binding protein 1): marker via orthology, IEA based on GATA1 (Hsa)
- il6 (interleukin 6): implicated via orthology, IEA based on IL6 (Hsa) | marker via orthology, IEA based on IL6 (Hsa)
- nup214 (nucleoporin 214): implicated via orthology, IEA based on NUP214 (Hsa)
- abcc3 (ATP binding cassette subfamily C member 3): marker via orthology, IEA based on ABCC3 (Hsa)
- runx1 (RUNX family transcription factor 1): implicated via orthology, IEA based on RUNX1 (Hsa)
- acsl6 (acyl-CoA synthetase long chain family member 6): implicated via orthology, IEA based on ACSL6 (Hsa)
- mdm2 (MDM2 proto-oncogene): marker via orthology, IEA based on MDM2 (Hsa)
- bcl2l1 (BCL2 like 1): marker via orthology, IEA based on BCL2L1 (Hsa)
- ncoa2 (nuclear receptor coactivator 2): implicated via orthology, IEA based on NCOA2 (Hsa)
- nqo1 (NAD(P)H dehydrogenase, quinone 1): implicated via orthology, IEA based on NQO1 (Hsa)
- btg1 (B-cell translocation gene 1, anti-proliferative): marker via orthology, IEA based on BTG1 (Hsa)
- tp53 (tumor protein p53): implicated via orthology, IEA based on TP53 (Hsa)
- hmox1 (heme oxygenase 1): marker via orthology, IEA based on Hmox1 (Rno)
- fas (Fas cell surface death receptor): implicated via orthology, IEA based on FAS (Hsa) | marker via orthology, IEA based on FAS (Hsa)
- nsd1 (nuclear receptor binding SET domain protein 1): implicated via orthology, IEA based on NSD1 (Hsa)
- mthfr (methylenetetrahydrofolate reductase (NAD(P)H)): implicated via orthology, IEA based on MTHFR (Hsa)
- tert (telomerase reverse transcriptase): implicated via orthology, IEA based on TERT (Hsa) | marker via orthology, IEA based on TERT (Hsa)
- csf3r (colony stimulating factor 3 receptor): implicated via orthology, IEA based on CSF3R (Hsa)
- cyp1a1 (cytochrome P450 family 1 subfamily A member 1): implicated via orthology, IEA based on CYP1A1 (Hsa)
- cyp2a6.4 (cytochrome P450 family 2 subfamily A member 6 gene 4): implicated via orthology, IEA based on CYP2B6 (Hsa)
- top2a (DNA topoisomerase II alpha): implicated via orthology, IEA based on TOP2 (Sce)
- cdkn1b (cyclin-dependent kinase inhibitor 1B (p27, Kip1)): implicated via orthology, IEA based on CDKN1B (Hsa)
- vegfa (vascular endothelial growth factor A): implicated via orthology, IEA based on VEGFA (Hsa)
- LOC100497496 (coagulation factor XIII B chain): implicated via orthology, IEA based on CFHR1 (Hsa)
- abl1 (ABL proto-oncogene 1, non-receptor tyrosine kinase): implicated via orthology, IEA based on ABL1 (Hsa)
- top2b (DNA topoisomerase II beta): implicated via orthology, IEA based on TOP2 (Sce)
- cflar (CASP8 and FADD like apoptosis regulator): marker via orthology, IEA based on CFLAR (Hsa)
- nf1 (neurofibromin 1): implicated via orthology, IEA based on NF1 (Hsa) | marker via orthology, IEA based on NF1 (Hsa)
- LOC105946059 (epoxide hydrolase 1): implicated via orthology, IEA based on EPHX1 (Hsa)
- ezh2 (enhancer of zeste 2 polycomb repressive complex 2 subunit): implicated via orthology, IEA based on EZH2 (Hsa) | marker via orthology, IEA based on EZH2 (Hsa)
- tfr2 (transferrin receptor 2): marker via orthology, IEA based on TFR2 (Hsa)
- kmt2a (lysine methyltransferase 2A): implicated via orthology, IEA based on KMT2A (Hsa), Kmt2a (Mmu)
- LOC116410450 (cytochrome P450 2D20-like): implicated via orthology, IEA based on CYP2D6 (Hsa)
- csf3 (colony stimulating factor 3): implicated via orthology, IEA based on CSF3 (Hsa)
- cxcr4 (C-X-C motif chemokine receptor 4): implicated via orthology, IEA based on CXCR4 (Hsa) | marker via orthology, IEA based on CXCR4 (Hsa)
- fgfr1 (fibroblast growth factor receptor 1): implicated via orthology, IEA based on FGFR1 (Hsa)
- vegfb (vascular endothelial growth factor B): implicated via orthology, IEA based on VEGFA (Hsa)
- cfh (complement factor H): implicated via orthology, IEA based on CFHR1 (Hsa)
- LOC100490385 (glutathione S-transferase P 1): implicated via orthology, IEA based on GSTP1 (Hsa)
- tet2 (tet methylcytosine dioxygenase 2): implicated via orthology, IEA based on TET2 (Hsa), Tet2 (Mmu) | marker via orthology, IEA based on TET2 (Hsa)
- mllt10 (MLLT10, histone lysine methyltransferase DOT1L cofactor): implicated via orthology, IEA based on MLLT10 (Hsa)
- erbb3 (erb-b2 receptor tyrosine kinase 3): implicated via orthology, IEA based on ERBB3 (Hsa)
- gpi (glucose-6-phosphate isomerase): marker via orthology, IEA based on GPI (Hsa)
- f3 (coagulation factor III (thromboplastin, tissue factor)): marker via orthology, IEA based on F3 (Hsa)
- picalm (phosphatidylinositol binding clathrin assembly protein): implicated via orthology, IEA based on PICALM (Hsa)
- sod2 (superoxide dismutase 2): implicated via orthology, IEA based on SOD2 (Hsa) | marker via orthology, IEA based on SOD2 (Hsa)
- ephx1 (epoxide hydrolase 1, microsomal (xenobiotic)): implicated via orthology, IEA based on EPHX1 (Hsa)
- plcb1 (phospholipase C beta 1): marker via orthology, IEA based on PLCB1 (Hsa)
- bcl2l10 (BCL2 like 10): implicated via orthology, IEA based on BCL2L10 (Hsa)
- ctla4 (cytotoxic T-lymphocyte associated protein 4): implicated via orthology, IEA based on CTLA4 (Hsa)
- brd7 (bromodomain containing 7): implicated via orthology, IEA based on BRD7 (Hsa) | marker via orthology, IEA based on BRD7 (Hsa)
- cyp2a6.5 (cytochrome P450 family 2 subfamily A member 6 gene 5): implicated via orthology, IEA based on CYP2B6 (Hsa)
- mybl2 (MYB proto-oncogene like 2): implicated via orthology, IEA based on Mybl2 (Mmu)
- sh3gl1 (SH3-domain GRB2-like 1): implicated via orthology, IEA based on SH3GL1 (Hsa)
- LOC101730829 (deoxynucleoside triphosphate triphosphohydrolase SAMHD1-like): implicated via orthology, IEA based on SAMHD1 (Hsa)
- cyp2a6.10 (cytochrome P450 family 2 subfamily A member 6 gene 10): implicated via orthology, IEA based on CYP2B6 (Hsa)
- il10 (interleukin 10): marker via orthology, IEA based on IL10 (Hsa)
- XB5769266 (uncharacterized XB5769266): implicated via orthology, IEA based on CYP2D6 (Hsa)
- gfi1 (growth factor independent 1 transcription repressor): implicated via orthology, IEA based on GFI1 (Hsa)
- svep1l (sushi, von Willebrand factor type A, EGF and pentraxin domain containing 1 like): implicated via orthology, IEA based on CFHR1 (Hsa)
- itgav (integrin subunit alpha V): implicated via orthology, IEA based on ITGAV (Hsa)
- XB22061511 (uncharacterized XB22061511): marker via orthology, IEA based on TNFSF9 (Hsa)
- ccna1 (cyclin A1): marker via orthology, IEA based on CCNA1 (Hsa)
- gstm1 (glutathione S-transferase mu 1): implicated via orthology, IEA based on GSTM1 (Hsa)
- hoxa9 (homeobox A9): implicated via orthology, IEA based on HOXA9 (Hsa)
- idh2 (isocitrate dehydrogenase 2 (NADP+), mitochondrial): implicated via orthology, IEA based on IDH2 (Hsa)
- flt3 (fms related tyrosine kinase 3): implicated via orthology, IEA based on FLT3 (Hsa); IEA based on FLT3 (Hsa), Flt3 (Mmu) | marker via orthology, IEA based on FLT3 (Hsa)
- gfi1b (growth factor independent 1B transcription repressor): marker via orthology, IEA based on GFI1B (Hsa)
- LOC101734132 (Krueppel-like factor 1): marker via orthology, IEA based on KLF1 (Hsa)
- cyp2a6.2 (cytochrome P450 family 2 subfamily a member 6 gene 2): implicated via orthology, IEA based on CYP2B6 (Hsa)
- ercc1 (excision repair cross-complementation group 1): implicated via orthology, IEA based on ERCC1 (Hsa)
- kat6a (K(lysine) acetyltransferase 6A): implicated via orthology, IEA based on KAT6A (Hsa)
- itgb3 (integrin subunit beta 3): implicated via orthology, IEA based on ITGB3 (Hsa)
- fermt2 (FERM domain containing kindlin 2): marker via orthology, IEA based on FERMT2 (Hsa)
- mhc2-dab (major histocompatibility complex, class II, DA beta): implicated via orthology, IEA based on HLA-DQB1 (Hsa)
- calr (calreticulin): marker via orthology, IEA based on CALR (Hsa)
- LOC101730710 (glutathione S-transferase P 1): implicated via orthology, IEA based on GSTP1 (Hsa)
- gata2 (GATA binding protein 2): implicated via orthology, IEA based on GATA2 (Hsa) | marker via orthology, IEA based on GATA2 (Hsa)
- fanca (FA complementation group A): implicated via orthology, IEA based on FANCA (Hsa)
- erg (v-ets avian erythroblastosis virus E26 oncogene homolog): implicated via orthology, IEA based on ERG (Hsa)
- fancc (FA complementation group C): implicated via orthology, IEA based on FANCC (Hsa)
- ercc2 (excision repair cross-complementation group 2): implicated via orthology, IEA based on ERCC2 (Hsa)
- cdh1 (cadherin 1, type 1): implicated via orthology, IEA based on CDH1 (Hsa)
- dlec1 (DLEC1, cilia and flagella associated protein): implicated via orthology, IEA based on DLEC1 (Hsa)
- tfpi2 (tissue factor pathway inhibitor 2): implicated via orthology, IEA based on TFPI2 (Hsa)
- srsf2 (serine/arginine-rich splicing factor 2): implicated via orthology, IEA based on SRSF2 (Hsa)
- lpp (LIM domain containing preferred translocation partner in lipoma): implicated via orthology, IEA based on LPP (Hsa)
- nos3 (nitric oxide synthase 3): implicated via orthology, IEA based on NOS3 (Hsa)
- dnmt3a (DNA (cytosine-5-)-methyltransferase 3 alpha): implicated via orthology, IEA based on DNMT3A (Hsa)
- LOC101731511 (cytochrome P450 2D6): implicated via orthology, IEA based on CYP2D6 (Hsa)
- npm1 (nucleophosmin (nucleolar phosphoprotein B23, numatrin)): implicated via orthology, IEA based on NPM1 (Hsa), Npm1 (Mmu); IEA based on NPM1 (Hsa)
- cd86 (T-lymphocyte activation antigen CD86): marker via orthology, IEA based on CD86 (Hsa)
- fadd (Fas associated via death domain): marker via orthology, IEA based on FADD (Hsa)
- gpx1 (glutathione peroxidase 1): implicated via orthology, IEA based on GPX1 (Hsa)
- XB22062350 (provisional ortholog of N-acetyltransferase 2): implicated via orthology, IEA based on NAT2 (Hsa)
- mtrr (5-methyltetrahydrofolate-homocysteine methyltransferase reductase): implicated via orthology, IEA based on MTRR (Hsa)
- anapc2 (anaphase promoting complex subunit 2): marker via orthology, IEA based on ANAPC2 (Hsa)
- nras (neuroblastoma RAS viral (v-ras) oncogene homolog): implicated via orthology, IEA based on NRAS (Hsa)
- cfhr5 (complement factor H related 5): implicated via orthology, IEA based on CFHR1 (Hsa)
- jak2 (Janus kinase 2 (a protein tyrosine kinase)): implicated via orthology, IEA based on JAK2 (Hsa)
- cdkn2b (cyclin-dependent kinase inhibitor 2B): marker via orthology, IEA based on CDKN2A (Hsa), CDKN2B (Hsa) | implicated via orthology, IEA based on CDKN2B (Hsa); IEA based on CDKN2A (Hsa), CDKN2B (Hsa)

Further genes annotated to more specific terms (19):
- kmt2e (lysine (K)-specific methyltransferase 2E)
- sncb (synuclein beta)
- rara (retinoic acid receptor alpha)
- meis1 (Meis homeobox 1)
- ier2 (immediate early response 2)
- zbtb16 (zinc finger and BTB domain containing 16)
- myc (MYC proto-oncogene, bHLH transcription factor)
- ncam1 (neural cell adhesion molecule 1)
- arhgap26 (Rho GTPase activating protein 26)
- mrtfa (myocardin related transcription factor A)
- jak3 (Janus kinase 3 (a protein tyrosine kinase, leukocyte))
- pknox2 (PBX/knotted 1 homeobox 2)
- meis2 (Meis homeobox 2)
- cbfb (core-binding factor subunit beta)
- plat (plasminogen activator, tissue)
- meis3 (Meis homeobox 3)
- gmps (guanine monophosphate synthase)
- senp7 (SUMO specific peptidase 7)
- pknox1 (PBX/knotted 1 homeobox 1)

Disease: acute myeloid leukemia
A myeloid leukemia that is characterized by the rapid growth of abnormal white blood cells that accumulate in the bone marrow and interfere with the production of normal blood cells.
Identifier: DOID:9119
Synonyms: acute myeloblastic leukaemia; acute myeloblastic leukemia; acute myeloblastic leukemias; Acute Myelocytic Leukemia; Acute Myelocytic Leukemias; acute myelogenous leukaemia
Parent terms: is a myeloid leukemia
Child terms with annotated genes: acute promyelocytic leukemia (15); childhood acute myeloid leukemia (1); acute erythroid leukemia (1); acute myelomonocytic leukemia (4); acute megakaryocytic leukemia (7); acute monocytic leukemia (1)
